Scheie syndrome
Homo sapiens, Alliance of Genome Resources disease annotations

A mucopolysaccharidosis characterized by corneal clouding, facial dysmorphism and normal lifespan.

Identifier: DOID:0060222
Synonyms: MPS1-S; MPS5; MPS V; mucopolysaccharidosis 5; mucopolysaccharidosis I S; mucopolysaccharidosis Is
Parent terms: is a mucopolysaccharidosis I; is a syndrome
Evidence codes: IAGP association of genotype and phenotype

Associated genes (1):
- IDUA (alpha-L-iduronidase): implicated, IAGP
